microRNA set: Vma21
Species: Mus musculus
Database: miEAA, miRTarBase mature

microRNAs (2):
mmu-miR-340-5p, mmu-miR-758-3p
